# RWJ-51204

Organism: Homo sapiens
Source: Probes & Drugs

Targets (16):
- GABRP (gamma-aminobutyric acid type A receptor subunit pi): biochemical pActivity 10.0
- GABRA2 (gamma-aminobutyric acid type A receptor subunit alpha2): biochemical pActivity 10.0
- GABRG2 (gamma-aminobutyric acid type A receptor subunit gamma2): biochemical pActivity 10.0
- GABRA1 (gamma-aminobutyric acid type A receptor subunit alpha1): biochemical pActivity 10.0
- GABRG1 (gamma-aminobutyric acid type A receptor subunit gamma1): biochemical pActivity 10.0
- GABRG3 (gamma-aminobutyric acid type A receptor subunit gamma3): biochemical pActivity 10.0
- GABRB3 (gamma-aminobutyric acid type A receptor subunit beta3): biochemical pActivity 10.0
- GABRE (gamma-aminobutyric acid type A receptor subunit epsilon): biochemical pActivity 10.0
- GABRQ (gamma-aminobutyric acid type A receptor subunit theta): biochemical pActivity 10.0
- GABRD (gamma-aminobutyric acid type A receptor subunit delta): biochemical pActivity 10.0
- GABRA4 (gamma-aminobutyric acid type A receptor subunit alpha4): biochemical pActivity 10.0
- GABRA3 (gamma-aminobutyric acid type A receptor subunit alpha3): biochemical pActivity 10.0
- GABRB1 (gamma-aminobutyric acid type A receptor subunit beta1): biochemical pActivity 10.0
- GABRB2 (gamma-aminobutyric acid type A receptor subunit beta2): biochemical pActivity 10.0
- GABRA6 (gamma-aminobutyric acid type A receptor subunit alpha6): biochemical pActivity 10.0
- GABRA5 (gamma-aminobutyric acid type A receptor subunit alpha5): biochemical pActivity 10.0
